Organism: Homo sapiens
Source: Enrichr library PFOCR Pathways 2023
Set type: genes read from a pathway figure of a published paper
Resource: https://pfocr.wikipathways.org/

Genes (9):
MMP1 UCP1 CPT2 PPARA UBC MMP1A FABP3 ILK PLTP

Set: PMC4128997 F3
Study: PMC4128997
